Organism: Drosophila melanogaster
Source: FlyEnrichr library GO Biological Process 2018
Set type: genes annotated to a Gene Ontology biological process

Genes (21):
CG11267, CG12020, CG2887, CG5001, CG9920, DnaJ-1, Ero1L, HIP, HIP-R, Hsc70-1, Hsc70-2, Hsc70-3, Hsc70-4, Hsc70-5, Hsp68, Hsp70Aa, Hsp70Ab, Hsp70Ba, Hsp70Bb, Hsp70Bbb, Hsp70Bc

Set: chaperone mediated protein folding requiring cofactor (GO:0051085)
